# increased microtubule dwell time at cell tip

Organism: Schizosaccharomyces pombe
Source: PomBase single-locus phenotype annotations

A cellular process phenotype observed in the vegetative growth phase of the life cycle in which microtubule plus ends remain in contact with the cell cortex at cell tips for a longer time than normal.

Genes whose perturbation gives this phenotype (4):
- mcp1 (protein mcp1): mcp1delta (deletion, microscopy) PMID:24530531
- sds23 (protein sds23): sds23delta (deletion, microscopy) PMID:31553675
- asp1 (inositol hexakisphosphate kinase/inositol pyrophosphate synthase): asp1-H397A (amino_acid_mutation, Not assayed or wild type, microscopy) PMID:25254656
- amo1 (nuclear rim protein Amo1): amo1delta (deletion, microscopy) PMID:15797925

Identifier: FYPO:0003417
Synonyms: increased microtubule dwell time at cell end; increased microtubule dwell time at cell tip during vegetative growth; increased microtubule plus end dwell time at cell tip
Parent terms: is a abnormal microtubule cytoskeleton organization during vegetative growth
